hsa-miR-4786-5p
Homo sapiens, Harmonizome dataset TargetScan Predicted Conserved microRNA Targets

Link: http://www.targetscan.org/cgi-bin/targetscan/vert_70/targetscan.cgi?mirg=hsa-miR-4786-5p
Set type: microRNA
Association: target gene-microRNA associations predicted using conserved miRNA seed sequences
Measurement: association by computational motif search

Genes (200):
YWHAE, ADGRL3, BMPR2, COQ7, ELOA, SMCHD1, ZBTB10, GRPEL2, GPX8, WASF2, USP37, PRDM5, FOXJ2, FETUB, NELFE, CCNDBP1, ESCO1, TDRD6, FRMPD4, TTC28, DTNB, SSH2, GGT7, KCNH4, NRIP2,
PCSK2, ABCG1, LPAR5, CBX1, AGPAT4, AP3M1, UNC13A, ATP2B2, MAST4, NNAT, OLFML2B, BCDIN3D, PNPO, PHKA2, INO80D, HAPLN1, USP1, SF1, RCAN2, CMC2, MTFR1L, WDR6, TMPO, CAMLG, GRID1,
TMEM184B, SLC39A3, PREPL, PPM1L, NUP210, PLCD3, CTC1, NDN, DCUN1D4, EOLA1, LCOR, TAB1, ST8SIA1, AMIGO3, ETS1, UBN2, YAF2, PERP, PRR14L, CHIC1, ZC3H4, TMEM268, MEX3C, SEPHS2, MLX,
SRGAP2, RNF139, UBXN7, BACE1, HOXC6, LURAP1, PPP1CA, H3-3B, CREBBP, GPATCH3, TAB3, TATDN2, BTN2A1, ADGRL1, DNAJC3, GUCD1, TAL1, HOXD9, SLC7A1, KHDRBS2, NUDT4, KPNA6, KAT7, ALG13, ATP1B2,
FEM1C, FSTL4, RAB1B, KNG1, BDNF, ERAP1, KIF5A, ZBTB9, TRAF3, MSL1, EEF1A1, DCBLD2, TSPOAP1, SMAD2, FADS1, WWC1, DDX17, SESTD1, GCNT2, HCN4, SMYD1, VAMP5, SMARCD1, KCNQ4, GJB7,
CASZ1, METTL21A, MEX3A, DCAF11, TP63, PRTG, CEP85, POU4F1, SLC35B4, PTPN3, TNFSF4, NMT1, UBE2G1, GRIK3, SHOX, CEMIP, TRIM66, RNF157, JAGN1, TMEM145, KIF1B, PTCH1, PHIP, POLR2F, CAMK2D,
CDH6, WDR37, CBX7, TLK2, AMDHD2, SYNGAP1, KMT5C, TCEANC2, RGS7BP, CMIP, CRMP1, WIPF2, MAVS, CYP26B1, COL11A2, MXD1, GLIS2, AKAP5, NUMBL, MLLT6, SPRY4, HOXA11, PACSIN1, SLC25A22, ANKRD13B,
ZDHHC8, DLGAP2, ZXDC, DPY19L3, CDIP1, SCARF2, NR3C1, ZNF629, LIF, STRN, PPARGC1B, ABHD2, DCTN5, ZNF618, TBC1D20, TET3, HYCC1, FBXO33, TGOLN2, GRIP2, KCNJ10, RBM8A, RBMS3, PAG1, ATP6V1C1
